Transcription factor: HES2 (hes family bHLH transcription factor 2)
Species: Homo sapiens
Database: ChEA3 tissue library, muscle
Content: genes co-expressed with the factor in samples of this tissue

Co-expressed genes (300):
SVOP, VSIG1, IZUMO2, LYPD5, AGBL4, ZNF726, FAAP24, CTC-281F24.3, CREG2, TSLIG3C, ZNF716, CYP3A43, CFAP97D1, DISP2, TMEM52B, NANOG, TSPAN10, LPAL2, RASSF6, CHRNB4, FAM227A, TTC22, DDX25, TLR10, RP11-2I17.1,
RPS6P20, CYP4F8, IL12RB1, OTOA, AGXT, CABP4, HERC2P5, CCDC198, CCR4, DNAAF1, RP5-1000K24.2, HAMP, HERC2P8, CCDC144CP, MYCBPAP, FUT2, RP11-586D19.1, MOGAT3, BRDT, CCDC158, CA5A, GSDMA, CEACAM8, PCDHA9, NPFFR1,
LLNLF-187D8.1, SH2D3A, MORN3, CYP1A2, PRSS27, ZNF665, AC156455.2, SYCP1, ZNF396, MRPS17P1, CNR2, HSD17B13, TBC1D30, PNLIPRP1, TMPRSS11BNL, SPN, RP11-153I24.5, C2CD3, GFOD2, MS4A10, RP11-47I22.4, SACK1F, CTD-2521M24.4, FAM186A, SLC35E3,
BCL2L15, AP005901.1, DRAXIN, NIBAN3, MYT1L, GINS3, ZBTB8B, HTN3, BCAS4, GSG1, CRYBB2P1, VWA5B1, AACS, PABIR3, ACBD7, NEK5, SLC28A2, CYP27C1, LINC02898, LRRC74B, AC073065.3, EYS, RP11-307A17.2, ZNF788P, SPC25,
STRC, SLC6A11, TMEM145, GNRHR2, NMUR1, AC012454.4, IDO2, AC110926.4, SLC6A20, FAM221A, WDR17, LY9, ZNF101, SLC27A5, XKR9, C4orf36, CRX, LIPC, AP006285.1, AP006285.2, ANKRD30BP2, CCDC38, KIR3DX1, CLN3, PRSS40A,
RILPL2, TCTN1, LRRC57, MTCO1P25, SPP2, CAPS, RP11-10O17.1, RP11-624J6.2, ZNF713, PBOV1, SPIB, DNASE1L3, GPR82, PLA2G2D, C2orf81, ZNF430, ADGRF1, OR7D2, AC009967.3, GRHL1, DNAH9, OR7E94P, SLC19A4P, RP11-286N22.8, RASEF,
CCDC150, HTRA4, GALR1, GLIPR1L2, DNAH7, NOS2P3, WDR97, SCIN, SLC26A8, EPPIN, HCAR1, RP11-153M7.3, NWD1, ST18, KLRK1, ANKS4B, APOL4, SULT1B1, SPIRE2, NME7, PRR23C, NR5A2, BORCS8, ZNF506, CEACAM22P,
CFAP54, UGT1A1, PPP5D1P, SHC4, RP11-804M7.1, RAD51D, SCART1, ZNF347, RP1-217P22.2, POU2AF1, KLK11, ODF2L, TCAF2, CHRNA7, KIAA2012, SLFN12L, ASB3, AC010287.1, RP11-402K9.1, CDKL5, FTO, C12orf42, OLA1P3, SLC9A4, FAM153CP,
GOLGA6L22, AICDA, GFI1B, CD226, MORC4, TBXA2R, NLRP12, RHBG, KLK10, MOBP, AC008072.1, KLRD1, WDPCP, ORC4, PARP15, F2RL3, PAAF1, HTN1, ACKR2, HELB, NCMAP, MDS2, MARVELD3, RP11-169L17.3, ZKSCAN3,
MEI1, RP11-270M14.1, AL354828.1, HRG, RP11-551L14.4, TMEM212, ZNF382, ADAMTSL3, RP5-961K14.2, SPINK9, TMEM239, ZBTB8A, SFXN2, ATP9B, CDHR4, ZNF765, LPA, C8orf34, TTC6, METTL2B, TBC1D8B, PLPP2, PDZD7, KCTD19, PRDM7,
SCLY, LDHAL6CP, FSIP2, FAM74A4, PEX26, ZNF675, OR10C1, TMEM45A, RP11-382D8.5, SLC4A8, BLOC1S6, ACTR3C, C4BPB, IFNA6, RP11-346I3.2, KPNA5, CTCFL, CA6, KIAA1328, GOLGA6L6, H2BC26, ZNF470, ASTN2, AC073333.1, CYP3A5,
ZNF567, RP11-455G16.1, GP2, AC008132.13, MCF2L2, C15orf40, HYDIN, ANKRD36BP2, PIWIL1, ATP10B, ZNF200, ANKRD30B, ZNF724, ANXA13, FRK, PCDHA4, SSTR2, SLC44A3-AS1, KCNV1, WHAMMP3, CT476828.21, CT476828.5, C2orf92, RP5-1063M23.3, RP11-347J14.4
